# Pancreatic Neoplasms

Organism: Homo sapiens
Source: miEAA, MNDR precursor

microRNAs (12):
hsa-mir-1184-1, hsa-mir-124-2, hsa-mir-124-3, hsa-mir-151a, hsa-mir-1972-1, hsa-mir-203a, hsa-mir-371a, hsa-mir-451a, hsa-mir-486-1, hsa-mir-509-1, hsa-mir-663a, hsa-mir-664a
